SUMOylation of nuclear envelope proteins
Rattus norvegicus, Reactome, Enrichment Map gene sets

Identifier: R-RNO-9793242.1
Note: members projected from human orthologs

Genes (3):
- Rangap1 (RAN GTPase activating protein 1)
- Sumo1 (small ubiquitin-like modifier 1)
- Ube2i (ubiquitin-conjugating enzyme E2I)
